Organism: Homo sapiens
Source: ChEA3 tissue library, brain
Content: genes co-expressed with the factor in samples of this tissue

Co-expressed genes (300):
RP11-960H2.2 CASP2 RP11-267C16.2 ADNP RP11-182I10.1 TOP1P1 MDM4 RDH16 MTND5P40 AMD1P4 AC093787.1 POLD3 PLAG1 CTB-47B8.4 CTD-2144E22.11 RP11-1315F8.2 SLFN12L CTCFL TTC39C ANKLE1 RP1-76C18.1 HIGD1AP6 ZNF286A AKR1B15 HTRA4
GFI1B TMEM236 HTN3 POTEC ACSM2A ARID2 TCF23 MTHFD2P6 GLDC NHSL1 HACD3 RP11-274B21.5 ZNF791 CNOT9 TNFRSF9 CSNK1A1 AC008280.3 ANKRD10 ZNF726 DPYSL2 MOCOS IKZF3 OR7E87P AL365202.1 RP11-153M7.3
GALR1 OLA1P3 METTL21EP ARHGAP15 LDHAL6CP DCX RP11-568K15.1 PSMB5 RP11-157L3.11 SACK1F ATP8B3 XRCC2 CCL28 DUOX2 ALPK1 CLEC4C KIR3DX1 CHP1 RP11-712B9.6 CTC-830E23.1 TASL DAAM1 SLC22A25 CLCN3P1 WTAP
AC008072.1 CTD-2554C21.2 G6PC1 IZUMO1 DYNAP UTP6 RP11-244E17.1 MAP1B HCAR1 HTN1 NECTIN4 NIBAN3 RANBP17 FER1L5 ERVMER34-1 ZNF716 AL023806.1 HERC4 SULT1C5P ADH4 PKD1L2 ACVR2A TMEM209 EYS F2RL3
THRAP3 PDE6A RP11-286N22.8 RP11-212D19.5 TECRL SPATA6L AP5S1 SLC25A53 NANOG TP53BP1 STMN1 AP002962.1 TGFBR1 DERL2 OR7D2 EFCAB3 TRA2A LDHB CHP2 RPL7 TCAM1P PLIN5 RP11-344N17.12 AP006285.1 AP006285.2
ZC3H11D SHISAL2A ASB4 RP11-307A17.2 MX2 LECT2 CAPZA1 CIROZ NUSAP1 UGT1A1 TIMM23B TUBA1A TRIM56 FAM117B AC004824.1 AC004824.2 AC131263.1 TCAF2 RP11-484L7.2 TM9SF2 ZNF665 PRRG4 LYL1 PSMA4 GLYATL3
C1orf56 RBM23 SRSF6 PATE4 RP11-749H20.3 SLC5A1 ZNF518B EIF4E RP11-386I23.1 ADGRE2 TPH2 TOR1AIP2 RP11-572P18.1 FANCD2 ZNF621 C4BPB SYNE3 NUP107 CPN2 LMO1 PARP15 CFAP69 TRAPPC3L LILRB4 XKR5
CFAP107 AKAP13 SEC14L6 MLLT3 WDR48 SPN PSMA2 OCLN FOXL2NB LY9 CORIN CASP14 MAP3K1 MRPL42 CASP10 LSM12 IL12RB1 EYA3 GTF2IP7 PTGIR GGT6 AC105402.3 DEDD RP5-1000K24.2 ERVFRD-1
USHBP1 NUGGC PGM3 CNKSR3 FCRL2 RP11-169L17.3 PCMTD1 PRDM7 LRRC74B TMEM67 LIX1 NXNL2 ZC3H12D PPP1CB CABP4 SBNO1 XX-CR54.1 RP11-252A24.2 APOL4 SIGLEC10 MTPAP RAD52 PRDM14 FABP2 KCNJ5
SALL4P1 NPFFR1 BMS1P2 RP11-515E23.1 C6orf62 PTBP2 LINC02898 KCNA7 USP3 BAZ2B PIAS1 ZNF780A ZNF969P INO80D ANKRD20A19P FMO5 IGHV3-79 LPAL2 HSD17B2 RP11-26C10.1 CTD-3006G17.2 SH2D6 MMS22L KCNK6 CKS2
SLC30A2 OTUD6A CLEC17A TIGD1 KCNS3 CHRM5 SHC4 MTRES1 IAH1 ADRB3 PTPN7 LGSN CALM2 TMEM33 ZNF584 SH2D3A EPHA1 MTF2 RP11-229P13.2 WNK3 ARHGAP28 TMEM154 RGPD5 RO60 ZNF562
HELB GIPR SYCP1 MYLK3 C2CD4A GCSAML MRPS17P1 ZNF66 CRACR2A RP11-123C21.2 TSC22D2 CTD-3018O17.5 RP4-635E18.9 CCDC122 XRCC4 CLEC4E RPL39P26 RBBP5 TMC2 GYG2P1 UBR2 CTD-2089O24.2 ITK CHORDC1 CYP4F11

Transcription factor: ZNF701 (zinc finger protein 701)
